# mmu00910 Nitrogen metabolism

Organism: Mus musculus
Source: miEAA, miRWalk Pathways mature

microRNAs (11):
- mmu-let-7b-5p
- mmu-miR-124-3p
- mmu-miR-15a-5p
- mmu-miR-181a-5p
- mmu-miR-223-3p
- mmu-miR-301b-3p
- mmu-miR-340-5p
- mmu-miR-501-3p
- mmu-miR-758-3p
- mmu-miR-7b-5p
- mmu-miR-9-5p
